Disease: Engraftment syndrome
Species: Homo sapiens
Database: DisGeNET, all sources
UMLS: C0919746
Class: Disease or Syndrome

Score below 0.1, mostly text-mined (9):
CD34, CRP, CSF2, CSF3, IFNG, IL6, CXCL8, IL10, TNF
